Organism: Mus musculus (genes given as human orthologs)
Source: Harmonizome dataset Allen Brain Atlas Adult Mouse Brain Tissue Gene Expression Profiles
Set type: tissue
Association: gene-tissue associations by differential expression of gene across tissues
Measurement: gene expression by in situ hybridization

High expression (252):
SPIN4, MPL, HYCC2, LRRC43, SCGB3A2, TAAR5, CXCL2, RAB34, PI15, ZBTB11, ADAMTS3, CDC14B, CD36, DMBX1, SLX4IP, UCN, FAM3C, PRSS21, CHAF1B, MROH6, GREM2, COL4A2, DNAI2, ESPNL, NRG3,
ADAM2, PCNP, LIPH, EXD1, KCNK9, CLDN7, MBOAT1, CDC7, UBL4B, LRR1, OR1J1, ALDOC, ASCC3, MICOS10, TRPM1, HLTF, TPGS2, CTH, LRRC47, PHLPP2, FAM89A, CLSTN3, NEUROG1, NEURL2, MSC,
VAV1, TTPA, BCAS1, BNIPL, CFI, MOB3A, TM4SF1, SNX3, BMP4, PPM1A, CD83, UGT2A2, ZNF267, JADE3, ANG, SNTB2, ICMT, ZNF726, VMO1, SHOC1, QRFPR, WWP2, NPAS1, DDX4, NRROS,
RHOJ, LRRC61, DNAAF2, ASL, FCRL1, HSPE1, INVS, HEXD, PPIE, SPPL2C, POFUT1, ASB1, MMP27, ABCB10, RASSF1, CUBN, FTMT, POLE, AIRIM, TAS2R46, TMEM154, HOXB13, CETN1, CFAP141, IRF6,
LMLN, PIGL, LTA4H, STAG3, LIMK1, FAM149A, IRAK3, ITGAD, GPT2, SETX, MAST2, SLC35E3, NSUN6, CIMIP5, ATP2B3, LTN1, CCL28, UBAP2, SLCO4C1, C4orf46, DRC11, MYBPH, AMTN, NSUN3, ARRB2,
RTL8B, DDX60, TMEM33, RTN3, SLC35A5, HCRTR1, ZNF773, MAP2K3, GPR20, CD300C, MED1, IFT52, TYSND1, GUCY2F, EPHX3, ACTL7B, TCERG1, TRMT13, TRAF4, UGDH, POLR2M, LEFTY2, FOXJ1, CDHR4, BCL10,
RENBP, HPF1, ANGPTL4, MTMR2, THADA, MAPT, OR10Q1, MSTO1, CFAP20DC, CCDC78, NBR1, TMX1, SOX6, LMO1, NT5C3A, C1R, YARS2, SMAP2, SPACA9, GJB3, CSTF2, POPDC3, ARFGEF2, TRIM66, NCAPH2,
VWA5B2, ANKUB1, SLC24A4, TAB1, TUBAL3, ANGPTL3, LRRC24, TBC1D32, GSTO2, NEXN, ATRIP, CRAT, ADGRV1, SLC6A4, RAB11A, TUBGCP3, HEXIM2, SNX30, TPRG1L, DUS2, DRC3, GABPB1, SRI, MASTL, THAP4,
PMVK, TAS2R10, HCRTR2, SPX, EPHB4, CASTOR2, CHAT, PPP1R3D, ADH4, ANXA10, SAPCD2, PBK, SPINK1, FERMT2, RTEL1, TM2D3, TMEM126A, SPATA18, CMA1, TRPA1, GABRR1, RAB9A, ZNF23, MAP1S, MRM3,
PADI4, ANKRD24, PDIA2, LAMP3, SLC8A3, MAP7D3, UBE2J1, NSMAF, VAMP4, RXRG, DNAH12, SH2D6, XPO6, CDHR2, GPALPP1, TMEM67, XRCC3, DNAJC27, PAFAH1B3, GPR183, ATAD3A, PCDHAC1, NME5, GEM, CASP9,
NFKBIL1, GSTM3

Low expression (233):
MSTN, DAZ2, FGFBP3, PRKAA2, RPA3, BCL7C, ADAM11, KRT24, C8orf74, KCTD21, RBP1, FAIM, IL18, MMRN1, YIPF7, BRPF3, TIAM2, TRIM47, LIPG, ACER1, ATP10A, ZDHHC18, ATP6V0D2, ERMAP, NRXN1,
BCL2L11, KRT1, HPSE, CAV2, DUSP13B, XPA, HBP1, LCMT2, PARD3B, ZBTB44, BCL9L, ORC5, ADAM20, RHOH, IGFBP1, RNF182, SLC3A2, TIPE1, BUB1, REM2, FOXR1, MYBPC2, FBXO6, NAT8, MATN2,
TDRD3, NPPC, COMMD1, BLVRB, PCDH8, CALML4, SYCP2, SP6, LLPH, PROC, BCL2L10, FOXF1, FBXO17, CNTF, IL17RA, TMEM202, SEPTIN6, TAB2, ACOT9, TRIB1, KCNV1, CD28, RASL11B, OR9A2, CYP4A11,
VNN1, MPZL2, CCNB1, FAM90A1, MANBAL, GCM1, SULT1B1, TMEM101, NMT2, PSMD8, CNKSR2, DPEP1, FGF8, CTNND1, SORCS2, SELENBP1, INF2, COX7A1, PPFIA2, KCNS2, LIPF, B3GNT2, GBP4, RGS12, SMARCAD1,
OPLAH, XKR7, HABP2, SLC4A11, IPMK, DDAH2, MUC13, ADGRE1, GPR119, FRZB, LKAAEAR1, CINP, HEATR6, STX2, TAS2R39, TMEM52B, MAP3K21, SIM1, KNG1, NAT2, FOXO1, UMOD, HEPH, GUCA1B, ATAD5,
C11orf24, NR2C2AP, FNDC3B, FCMR, HIVEP3, NRAS, LIN54, CIAO3, PRMT6, CHMP2B, IFI44L, HAS1, CFD, SIL1, CD86, SHB, CD22, CLBA1, HOXD12, DZIP1L, ISLR, PCDHGA6, MTHFD1L, PPAT, ADGRA2,
KPRP, C1orf56, UQCRQ, DEGS2, MAGT1, METTL21C, PHF21B, CCHCR1, OIP5, ZNF362, QRFP, PCDHGA3, PRKD3, CRP, SYNGR4, FBXW9, UNC5C, CLDN8, CYP3A7, RNF167, LCLAT1, HYAL3, UGT2B10, FSCN3, RRH,
MS4A5, ALKBH1, NAALAD2, XRCC2, LRRIQ3, NLRX1, UGT2A3, MOB1B, CRIPTO, PARP14, TM4SF4, ROR2, C2orf80, C19orf25, TXNDC2, IFNB1, CYB5D2, SON, HSPB2, POLR2G, HGFAC, ASB11, SEC16B, RAB5IF, MMP23B,
SORBS2, KCTD20, RBM44, FABP6, EQTN, ITGB3BP, INSRR, TEX12, MERTK, NDP, VSIG10, FURIN, CYP3A5, METTL22, CORO1A, BRD2, IZUMO1, MBL2, FANCB, POLR1F, PDE6A, RIPOR3, NOP16, ARHGEF5, CAV3,
EXO5, CCDC122, CXCR5, MYOZ1, ALOX12, ZCCHC3, RRP36, GSTM5

Gene list: periventricular stratum of m1Lim
